O-XYLENE
Homo sapiens, DSigDB

Evidence: text mining of abstracts

Genes named with it (7):
- ACHE (acetylcholinesterase (Yt blood group)): PMID 20688148, 20058292, 21703732, 24345352, 24568580
- CFB (complement factor B): PMID 24720876, 24140520, 24991513, 23456881, 23130504, 23369424
- CYLD (CYLD lysine 63 deubiquitinase): PMID 21456158, 24091527, 20405831, 21216099, 21443178
- PAH (phenylalanine hydroxylase): PMID 21082095, 24748449, 24548885, 24064142, 23202571, 22694180
- PHETA1 (PH domain containing endocytic trafficking adaptor 1): PMID 22806116, 23518515, 20718292, 24534493, 23955348
- SLC7A1 (solute carrier family 7 member 1): PMID 20655097, 21213039, 20956619, 20838886, 20026093
- TRAPPC9 (trafficking protein particle complex subunit 9): PMID 20022163, 22444058, 22934885, 24755686, 23738354, 19954179
